mitochondrial DNA depletion syndrome 2
Homo sapiens, Rat Genome Database disease ontology annotations

A mitochondrial DNA depletion syndrome that is characterized by childhood onset of muscle weakness associated with depletion of mtDNA in skeletal muscle, and has material basis in autosomal recessive inheritance of homozygous or compound heterozygous mutation in the mitochondrial thymidine kinase gene on chromosome 16q21.

Identifier: DOID:0080120
Synonyms: mitochondrial DNA depletion myopathy, TK2-related; mitochondrial DNA depletion syndrome 2 (myopathic type); MTDPS2; TK2-related mitochondrial DNA depletion syndrome, myopathic form
Parent terms: is a autosomal recessive disease; is a Mitochondrial DNA Depletion Syndrome, Myopathic Form
Evidence codes: IAGP association of genotype and phenotype; ISS sequence or structural similarity

Genes annotated directly (1):
- TK2 (thymidine kinase 2): IAGP from OMIM; IAGP from ClinVar PMID:11687801; IAGP from ClinVar PMID:12391347; 5 more
